Gene list: PMC5702449-Table5.XLS-up-CircId
Species: Homo sapiens
Database: Enrichr library Rummagene signatures
Study: PMC5702449
Set type: gene sets mined from supplementary tables of open-access papers
Resource: https://rummagene.com/

Labelled up (226):
ACAN, ACHE, ACSM3, ACTC1, ACVRL1, ADAMTS1, ADAMTS16, ADGRG2, AGR2, ANK1, APOBEC3B, APOBEC3D, APOBEC3F, APOBEC3G, APOBEC3H, ATG9B, ATP1B2, ATP4A, ATP8B3, B3GAT1, B3GNT3, BHLHE41, BMP10, BMP6, BNIP3,
BST2, C1QL4, C7, CACNA1G, CD44, CD82, CDC42BPG, CDHR4, CFAP45, CFAP92, CHST2, CLCNKA, CLCNKB, CLDN18, CLU, COX6B2, CPA4, CRABP2, CRACR2B, CRLF1, CTSE, CXCR4, CYP4F3, CYRIA, DCHS2,
DENND1C, DEPP1, DKK1, DLK2, EFEMP1, ELFN1, EMILIN1, EMP3, ENO1, ENO2, FAM131B, FBXL16, FBXO24, FCGR2A, FCRLB, FIBCD1, FNDC5, FOSL2, FOXQ1, GABRQ, GBE1, GKN1, GKN2, GLIPR1, GLS2,
GPER1, GPR50, GRIN1, HES2, HLA-DRA, HLA-DRB1, HLA-DRB3, HLA-DRB4, HLA-DRB5, HMGCS1, HPGD, HSPA1A, HSPA1B, ICAM5, IER3, IGFBP4, IGSF21, IL1R1, IL6R, INSIG1, INSM2, ISM1, ISM2, ITGAM, ITGB3,
JAK3, JCHAIN, JUN, KCND3, KCNH2, KCNJ10, KCNK2, KCNS3, KCTD12, KDR, L1CAM, LBH, LDHA, LIPF, LMCD1, LOXL2, LYZ, MAB21L1, MEOX1, MMP2, MRPS28, MT1X, MT2A, MTUS2, MUC3A,
MUC3B, MUC5AC, MUC6, MYCN, MYH6, MYH7, NACAD, NAT1, NAT2, NDRG1, NDRG4, NEDD9, NEFM, NGFR, NOD2, NPPA, NRN1, NTRK2, ODAD3, OLFML2B, OPRD1, OSMR, PCK1, PDE10A, PDE2A,
PDE3A, PDGFA, PGA3, PGA4, PGA5, PGC, PIGR, PLEKHA4, PLXNC1, PPFIA4, PPM1J, PPM1N, PPP2R2C, PROS1, PTGES, RAB38, REG1A, REG1B, RET, RHOB, RIMBP3, RIMBP3B, RIMBP3C, RIPOR2, RSPO2,
RUNX1, S100A4, SARDH, SEMA4G, SFN, SH2D5, SHISA2, SIK1, SLC27A3, SLC2A14, SLC2A3, SLC35D3, SLC66A3, SLC8A2, SLCO3A1, SMIM24, SNRPF, SPAAR, SPINK2, SPTBN4, SRPX, ST8SIA4, STC1, STX1B, SUSD4,
TGFA, TIPE3, TKTL1, TMBIM1, TMEM139, TMEM92, TMSB15A, TNC, TRIM21, TRIM58, TRIM7, TRPC4, TRPV3, TUBA4A, VSTM2B, WNT11, WT1, YPEL4, ZCCHC12, ZCCHC18, ZNF107, ZNF208, ZNF729, ZNF880, ZNF91,
ZNF99
